long foot
Homo sapiens, Harmonizome dataset HPO Gene-Disease Associations

Increased back to front length of the foot. (Human Phenotype Ontology, HP_0001833)

Link: http://compbio.charite.de/hpoweb/showterm?id=HP:0001833
Set type: phenotype
Association: gene-phenotype associations by mapping disease genes to disease phenotypes
Measurement: association by data aggregation

Genes (9):
RNU4ATAC, BSCL2, UPF3B, FLNA, INSR, PIGL, NSD1, AGPAT2, ASNS
